Organism: Xenopus tropicalis
Source: Gene Ontology annotations
Aspect: biological process
Evidence codes: IBA biological aspect of ancestor; ISS sequence or structural similarity

Genes annotated directly (2):
- mau2: involved in, IBA
- dscc1: acts upstream of or within, ISS | involved in, IBA

GO term: maintenance of mitotic sister chromatid cohesion
The process in which the association between sister chromatids of a replicated chromosome is maintained as chromosomes condense, attach to the spindle in a bipolar orientation, and congress to the metaphase plate during a mitotic cell cycle.
Identifier: GO:0034088
Parent terms: is a maintenance of sister chromatid cohesion; part of mitotic sister chromatid cohesion
